Gene list: Propoxyphene
Species: Homo sapiens
Database: Harmonizome dataset HMDB Metabolites of Enzymes
Description: A racemate of the (1R,2R)- and (1S,2R)- diastereoisomers. (Chemical Entities of Biological Interest Ontology, CHEBI_8497)
Link: http://www.hmdb.ca/metabolites/HMDB14785
Set type: metabolite
Association: protein-metabolite associations by manual literature curation
Measurement: association by literature curation

Genes (8):
- CYP2C8 (cytochrome P450 family 2 subfamily C member 8)
- CYP2C9 (cytochrome P450 family 2 subfamily C member 9)
- CYP2D6 (cytochrome P450 family 2 subfamily D member 6 (gene/pseudogene))
- CYP3A4 (cytochrome P450 family 3 subfamily A member 4)
- CYP3A7 (cytochrome P450 family 3 subfamily A member 7)
- OPRD1 (opioid receptor delta 1)
- OPRK1 (opioid receptor kappa 1)
- OPRM1 (opioid receptor mu 1)
